# (1->3)-beta-D-glucan biosynthetic process

Organism: Aspergillus nidulans FGSC A4
Source: Gene Ontology annotations
Aspect: biological process
Evidence codes: IBA biological aspect of ancestor; IDA direct assay; IEA electronic annotation; ISA sequence alignment

The chemical reactions and pathways resulting in the formation of (1->3)-beta-D-glucans, compounds composed of glucose residues linked by (1->3)-beta-D-glucosidic bonds.

Genes annotated directly (1):
- ANIA_03729 (1,3-beta-D-glucan synthase): involved in, IBA; IEA | acts upstream of or within, IDA PMID:8755864; ISA PMID:8755864

Further genes annotated to more specific terms (5):
gel1, ANIA_03730, ANIA_11152, gel2, ANIA_07511

Identifier: GO:0006075
Synonyms: 1,3-beta-D-glucan biosynthetic process; 1,3-beta-glucan anabolism; 1,3-beta-glucan biosynthesis; 1,3-beta-glucan formation; 1,3-beta-glucan synthesis; beta-1,3 glucan anabolism
Parent terms: is a (1->3)-beta-D-glucan metabolic process; is a beta-glucan biosynthetic process
Child terms with annotated genes: cell wall (1->3)-beta-D-glucan biosynthetic process (5)
